Organism: Homo sapiens
Source: Enrichr library GWAS Catalog 2025
Set type: genes mapped to variants associated with a trait
Resource: https://www.ebi.ac.uk/gwas

Genes (34):
HORMAD2, ATOH7, DCLK1, FLNB, TRIB2, DUSP1, TRIOBP, ENO4, SALL1, SIX6, RFLNA, CDC42BPA, KPNB1, CHEK2, BCAS3, PNPT1, FAT3, ADAMTS8, DHRS3, EXOC2, BMP2, PLCE1, HSF2, COL8A1, ABO,
CRISPLD1, EFEMP1, ZNRD2, BMP4, ZNF664, DDHD1, ASB7, RERE, TMTC2

Set: OPTIC CUP AREA
